Organism: Homo sapiens
Source: Harmonizome dataset HMDB Metabolites of Enzymes
Set type: metabolite
Association: protein-metabolite associations by manual literature curation
Measurement: association by literature curation

Genes (34):
- PNPLA4 (patatin like domain 4, phospholipase and triacylglycerol lipase)
- APOE (apolipoprotein E)
- MGLL (monoglyceride lipase)
- PNLIPRP2 (pancreatic lipase related protein 2 (gene/pseudogene))
- DGAT2 (diacylglycerol O-acyltransferase 2)
- CEL (carboxyl ester lipase)
- PNLIPRP1 (pancreatic lipase related protein 1)
- LIPF (lipase F, gastric type)
- PNPLA3 (patatin like domain 3, 1-acylglycerol-3-phosphate O-acyltransferase)
- CD36 (CD36 molecule (CD36 blood group))
- MOGAT3 (monoacylglycerol O-acyltransferase 3)
- APOB (apolipoprotein B)
- CPT1A (carnitine palmitoyltransferase 1A)
- PNLIP (pancreatic lipase)
- APOA4 (apolipoprotein A4)
- P4HB (prolyl 4-hydroxylase subunit beta)
- PLB1 (phospholipase B1)
- MTTP (microsomal triglyceride transfer protein)
- DGAT1 (diacylglycerol O-acyltransferase 1)
- APOA1 (apolipoprotein A1)
- CETP (cholesteryl ester transfer protein)
- SLC27A1 (solute carrier family 27 member 1)
- MOGAT2 (monoacylglycerol O-acyltransferase 2)
- CES1 (carboxylesterase 1)
- APOA5 (apolipoprotein A5)
- CPT2 (carnitine palmitoyltransferase 2)
- MOGAT1 (monoacylglycerol O-acyltransferase 1)
- CPT1B (carnitine palmitoyltransferase 1B)
- APOC3 (apolipoprotein C3)
- LIPE (lipase E, hormone sensitive type)
- LIPC (lipase C, hepatic type)
- LIPA (lipase A, lysosomal acid type)
- LIPG (lipase G, endothelial type)
- LPL (lipoprotein lipase)

Gene set: TG(22:1(13Z)/15:0/22:4(7Z,10Z,13Z,16Z))
Link: http://www.hmdb.ca/metabolites/HMDB51433
